Organism: Homo sapiens
Source: miEAA, NPInter mature

microRNAs (90):
hsa-miR-4290, hsa-miR-505-3p, hsa-miR-1301-3p, hsa-miR-3142, hsa-miR-4279, hsa-miR-1180-3p, hsa-miR-377-3p, hsa-miR-491-3p, hsa-miR-1253, hsa-miR-1231, hsa-miR-378c, hsa-miR-4323, hsa-miR-138-2-3p, hsa-miR-3167, hsa-miR-197-3p, hsa-miR-136-3p, hsa-miR-383-5p, hsa-miR-516b-3p, hsa-miR-497-3p, hsa-miR-365a-3p, hsa-miR-296-3p, hsa-miR-4286, hsa-miR-1184, hsa-miR-574-3p, hsa-miR-761,
hsa-miR-543, hsa-miR-422a, hsa-miR-1972, hsa-miR-1266-5p, hsa-miR-17-3p, hsa-miR-4270, hsa-miR-3150a-3p, hsa-miR-554, hsa-miR-670-3p, hsa-miR-580-3p, hsa-miR-512-3p, hsa-miR-3143, hsa-miR-639, hsa-miR-361-3p, hsa-miR-659-3p, hsa-miR-3192-5p, hsa-miR-1267, hsa-miR-380-3p, hsa-miR-1304-5p, hsa-miR-145-3p, hsa-miR-135a-5p, hsa-miR-665, hsa-miR-1269a, hsa-miR-3182, hsa-miR-25-3p,
hsa-miR-632, hsa-miR-1293, hsa-miR-3188, hsa-miR-525-3p, hsa-miR-374a-3p, hsa-miR-4327, hsa-miR-3174, hsa-miR-4288, hsa-miR-653-5p, hsa-miR-4299, hsa-miR-2114-3p, hsa-miR-516a-3p, hsa-miR-154-3p, hsa-miR-1306-3p, hsa-miR-216b-5p, hsa-miR-147a, hsa-miR-3173-3p, hsa-miR-556-3p, hsa-miR-3165, hsa-miR-219a-1-3p, hsa-miR-612, hsa-miR-1202, hsa-miR-3175, hsa-miR-1290, hsa-miR-570-3p,
hsa-miR-335-3p, hsa-miR-378b, hsa-miR-10b-3p, hsa-miR-103a-2-5p, hsa-miR-1294, hsa-miR-1226-3p, hsa-miR-1225-3p, hsa-miR-1207-3p, hsa-miR-620, hsa-miR-2117, hsa-miR-194-3p, hsa-miR-922, hsa-miR-378a-3p, hsa-miR-1270, hsa-miR-3140-3p

microRNA set: SERPINA3
